Gene set: GOBP_DECIDUALIZATION
Species: Mus musculus
Database: MSigDB 2026.2.Mm, GO biological process
Description: decidualization
Exact source: GO:0046697

Members (31):
Mapk3, Gm28040, Ptgs2, Il11ra1, Ash1l, Stc1, Parp1, Ndp, Ppard, Epor, Tcf23, Cited2, Ptn, Ctsl, Dedd, Ptgis, Bsg, Parp2, Ghsr, Cdh1, Ctsb, Lif, Pla2g4a, Ghrl, Junb,
Mapk1, Dcaf13, Tppp3, Stc2, Vdr, Ndrg3
